SMZ1
Homo sapiens, Harmonizome dataset DepMap CRISPR Gene Dependency

Mature T and NK Neoplasms cell line (Cancer Dependency Map)

Link: https://depmap.org/portal/cell_line/ACH-001197
Set type: cell line
Association: gene-cell line associations by sensitivity of cell line to gene knockdown
Measurement: relative cell proliferation

Genes (926):
TRIM39, AKR7A2, TRADD, PDIA5, DISP2, OTULIN, MARK4, CDC37L1, ALDH3B2, BRICD5, ATP2B3, GIP, SLC14A2, ARL5A, RSRC1, TBX21, ZNF34, PROP1, C2CD5, GIMAP1, TUFT1, OR51F2, ELF4, PITPNB, ZBTB26,
SMARCAD1, PRPS1L1, IRF7, NEXMIF, TRIM16, ANKRD34C, DTX2, NEURL2, ZDHHC7, CLEC10A, FIBP, FAM162B, PGAM5, WNT3, MIEF2, CMKLR1, ASB3, TOX, PSMB9, HCN3, C5orf22, IL24, CIMAP1D, ABCA12, TPSG1,
OVOL1, C20orf96, FHIP1A, EHD4, LINGO4, TSPO, KRTAP12-1, SPATS2L, EME2, ZNF496, CEP20, PTK7, TGFA, MAP2K3, CNKSR2, RIPPLY2, OXLD1, SH3BP1, TMC1, CFAP77, CD27, MSC, UBXN6, MYO18B, NDRG1,
HERC5, IKBKB, KCNAB1, ZNF226, GAPVD1, KIR3DL1, SLC22A12, STX7, OTOP3, PRDM1, PSG1, ADAM12, IFT56, DCHS1, GALNS, APOC3, IFFO1, KRT78, MCOLN1, ZNF583, CGNL1, ANKDD1B, NFKB1, ANKH, ITGB4,
RNF7, C18orf63, NEURL1B, G6PC1, STXBP1, HDAC7, MYPOP, CHUK, STC2, PABIR2, DENND4A, TBC1D17, CACNA2D2, CXCR5, WWP1, ZNF710, OGFOD2, HBM, SP110, SPRED3, SLC44A2, NODAL, PLEKHG6, PPM1K, PIK3C2G,
COL17A1, HADHA, FAM43B, UTP14C, RSF1, ARHGAP39, DZANK1, PCDHB3, TNF, PIK3C2B, B2M, SAP30L, TMEM91, MEX3C, TRMO, SECISBP2L, MKI67, UNC13D, ACTG2, CMTM4, EEF1D, THPO, PNPLA8, RELN, C3orf18,
KRT72, CNTNAP1, FYCO1, PSG11, PPARA, PNPLA3, NTAN1, PAFAH2, IL11, H3C2, SCN2B, SMAD2, CASR, TMEM200B, PDLIM5, PLCB2, GSC2, PER1, HTRA2, ARMH3, LRRC55, TARBP2, RTKN, ZDHHC19, FAM167B,
LRRTM4, NEBL, REEP2, KRTAP3-1, GFI1, PDE2A, OPA3, AVPR1B, TNFSF12, TSTD1, KRT4, FGFBP3, FBRSL1, PRRC2B, IPMK, SLIT3, TPRX1, CYP2D6, DNASE1L2, MMD, FLRT1, GCK, CPLX1, TNFAIP8, ELOVL3,
ORM2, POPDC2, LAIR1, COL11A2, RSRP1, MEIS3, APTX, GPX6, MPG, MMP28, FANCE, CCAR2, BTBD16, TMEM100, ERI3, MAP3K12, CD93, LRRC27, LGALS9C, TMEM214, UTF1, POPDC1, ZNF80, FCGR3A, KCTD6,
PEX14, CARNS1, GSDMB, TMEM94, PLCG2, CRELD1, EZH2, OR2M2, PIF1, CCR2, PRR30, MOCS2, WHAMM, CCND2, ATP2A1, PYCR1, AGPS, PTS, QRFPR, CSNK2A1, TGFB2, MPST, C2CD4A, RHBDD3, BATF,
PLXNA4, RELB, SHISA5, RPL39L, SPP1, SSC4D, DIXDC1, LCE3E, VSIG10, TAFA3, KLHL7, BHMT, MARCHF3, LAX1, HDAC8, RFFL, PRR12, CLINT1, HEMK1, SMC1B, DRP2, CDH15, FTHL17, DRICH1, SOX13,
ITIH1, IRF4, HSDL1, PRKAB1, HDGF, STING1, ZMYND15, OR52J3, CPNE7, DRG2, ZMIZ2, CNKSR1, ULK1, LAPTM5, SUV39H1, IFNGR2, CELF3, ASNSD1, ELANE, CYP20A1, ZNF638, CENPO, SWI5, SMYD1, MTCH2,
CFAP65, ENTREP2, PSG5, TMEM35A, CD3G, TMSB4X, RAMP3, RFX3, DLG2, KLHL24, STPG3, CLCN2, TXN2, SMOX, COL20A1, GHITM, NEUROD4, MUC7, PTPRR, WBP1L, ARIH2, MAP3K4, CRX, TP63, CCL14,
KCNAB3, RAB5C, KXD1, IGSF9, ARL8A, USP40, FAM193B, DGAT2, FSTL1, ZNF679, NPC1, SUPT7L, PYGO2, NUP62CL, GMNC, PMS2, POLI, NAA80, COBL, HARBI1, CSTF2, SPRYD3, ERCC4, TMPRSS9, STK4,
C10orf90, NCOR1, PAM, IKBKG, ARHGAP45, BCAN, RARRES1, EIF2AK1, TAB2, KCNJ4, WDR45B, STAT1, ULK4, ACOT2, TMEM270, CNTN2, HFM1, CCDC47, ARHGEF15, C1orf159, TGIF2, FMNL1, DNAJC4, RIMS3, SMO,
OSBPL7, NPHS1, ZNF19, CD300A, ACSL4, EVA1C, FBXW10, WNT2B, LMF1, SIN3B, RNASEH1, PSD2, ZC3H12A, CCDC33, KLK7, GYS1, PRKACG, SH3GL1, ELL2, SEC31A, SLC41A2, LARP1, PPHLN1, INPPL1, OR5K1,
VAPA, GNB2, BSX, SERPING1, MAJIN, BOLA1, EBPL, IQSEC1, RDH16, CDRT15L2, C1orf94, SYCE1, CLBA1, LRRC10, ALKBH1, GLIPR2, TNFRSF9, PYCR2, CRP, TBX1, GOLGB1, DCAF8, ADH6, ACP3, TRMU,
HMGN5, INAVA, ANKRD13B, EVPLL, TNRC18, DOP1A, IQSEC3, C6orf136, GNB3, DPEP1, RNASE4, SETD1B, ZMYM3, NSD1, RRP1B, FAM171A2, ARPC5L, ZCCHC2, SLC60A1, OR2T10, CYSRT1, GAGE12H, KCNQ4, SLC39A14, OR5K4,
SKOR1, ARID5A, PPIG, PICALM, ELF2, DISP3, MTA2, SLC6A6, PYGL, MAGEB6, PODN, MYO19, IL13, TICAM2, PPP1R37, PTGIS, CBX2, ZACN, MBNL1, PDIA3, VANGL2, NCOA5, TBC1D28, MYADML2, CD74,
TSSK4, CIMAP1C, GOLGA1, TMEM25, ADM5, BTBD2, MAPK1IP1L, CDK20, SMIM17, RBPMS2, NR1I2, TXNDC12, SPSB1, CGRRF1, SLC68A1, PTCRA, C9, BLVRA, SUPT20H, DCAF15, KRT35, GPCPD1, CCDC32, RPS6KA2, SORT1,
AK2, CYP1A2, HIP1R, IL2RA, RAB21, LRRFIP1, OR6B3, OR5P2, MLN, SEMA7A, CREB3L4, NMS, EIF4E2, ADGRA2, EPHA2, MT1A, PIAS1, DOK3, RIPPLY1, ZNF3, SYNJ2, WRN, ZNF219, METTL25B, EMC6,
HAP1, LEO1, TMEM50B, OTUB1, LY6G6C, FADD, COX8C, ZFHX2, PIP4K2B, UROS, SLC6A7, TSPAN32, ALAS1, MAPK11, RUNX3, TRPV2, NAGLU, FANCA, CCL4, SRMS, PHF11, RND1, MYCL, DTX1, ZC4H2,
METTL9, NRSN2, MYL4, PPARGC1A, DRC5, H2BC10, TIGIT, ZC3H3, PDPR, SLC35G5, GLO1, PDLIM1, SH3GLB1, FAM131A, LAMP1, MPZ, CHST4, SH3BP4, ORC2, PTPN3, SLC4A2, SRRD, CPT1C, DRC10, DPH2,
CSF3, RXRB, GPD1, LOC105375355, DGKA, MZF1, UBALD2, NEFM, HRH3, PRRT1, KCNV2, FAM234B, PARL, EVX2, STK39, DNAAF8, PRKX, NBEAL2, TMOD1, BCL9, PAK6, ZCCHC3, TMEM63B, MMP26, GRM2,
CEACAM21, SLC25A52, AMBRA1, SLC52A2, ANO9, GARIN4, TMEM209, DNAAF1, LDLR, FAM228A, PMM1, ADAM15, LGALS9B, TCEAL4, POU2F1, NDRG3, PCBP3, UTRN, PRUNE2, PIK3R5, AKT1S1, FEZ2, SLC16A5, LRRC14, ATG9A,
IFI27L1, PCGF5, KRT32, DYRK1A, SP1, H3-3B, FOXO3B, CEBPA, GZMB, RB1CC1, KLK5, KANK2, GBP6, CCDC60, TNMD, AK9, IREB2, CSRNP2, MAN1C1, DEFB116, POLR3GL, DOCK2, ACAA2, CITED4, NACAD,
IL17RC, CHD3, ANKRD45, ZSCAN1, GABRR2, IHH, PEBP1, METTL13, ANO8, ESR2, MIER1, PDCD4, MKLN1, MFRP, FANCG, NEUROG3, SLF2, LNX2, TEAD4, CALR, RSPH1, DGKG, SNX21, CXCL16, PIP5K1C,
CPNE4, ZNF558, SLC39A2, PPCS, PRAMEF4, OR51G2, RUBCN, BAG4, LIPT2, ATXN2, DNAJC16, DLGAP2, STOX2, TGOLN2, AZGP1, USP6, AGRP, HMGCL, MYO1D, FEM1A, NUP188, SCO1, CPA5, ADAM33, KRT2,
OTP, ZFP1, AGO2, IL37, ZSCAN23, TBKBP1, H2BC3, SLC7A1, GDNF, IDUA, ZNF17, FAM219A, PSMB8, PHGR1, FTMT, RASA4, ZNF546, GINM1, FBXO31, TMUB2, SCOC, GRM8, STON2, CCDC89, EMD,
RHOF, THRAP3, SFTA2, MMP14, C10orf88, KRT33A, TCF23, DMAC2, SEMA3G, WDR35, CDK2AP2, SUCLG1, TRIP13, R3HDM4, TIPE3, GFY, AP1G1, CTNND2, ERRFI1, PRAMEF11, VPS8, MED25, ERCC1, C10orf105, SCRN1,
TGFBRAP1, IRF2BP1, GYG1, SRI, PPP1R21, SAYSD1, CNPY3, C11orf68, NMNAT1, SERPINB1, ZBTB7A, PSMF1, FAM20B, OR10A3, POLE3, MED13L, CYP4F2, NUDT9, GAA, CCDC127, DNAH7, MDH2, PARP2, CNOT11, OR7G1,
C18orf32, NPBWR1, NT5C1A, HS1BP3, KCTD19, SLC20A1, CSN1S1, SLC33A2, PIK3CB, LRRC26, UGT1A1, TBX6, UPK3A, CIART, CDIN1, FAM107A, GPAT2, SNRPN, FAM170B, NPEPL1, PRAMEF12, STAC2, LASP1, AQP2, MICU1,
UBR3, EFCAB11, SMPD1, FANCD2, PIAS3, ZC2HC1C, SPHK2, FAM167A, SERTAD3, TFAP2E, AP2A1, DPH1, DSPP, MESP1, IGFALS, TRIM65, PPP2R2B, OR13F1, ANKFN1, ARMC9, ABCC4, GDI1, LILRA5, CTC1, PIGS,
CABP5, TAB1, SERPINA4, MMP21, ALPL, RHBDL2, ERF, GNA12, GLS, OR1L8, DUSP23, CYP7B1, PRR15L, TCTN3, ALCAM, MOGS, SIGLEC12, PRR23B, CHTF18, MYBPC2, GRB7, DGKQ, DCAF12L1, PEAR1, AGPAT5,
GPR137, SYT6, TRPM2, ARHGAP4, SDHA, LGALS9, BRAP, ACOX3, CYP4F11, ATG101, AK1, CLTA, IFI35, ADD1, DHX30, FBN3, NEK10, PLEKHA4, AAR2, PTGES3, TTLL4, ITPR3, ELOVL5, SLC17A8, STRADB,
EMCN, KPRP, CFAP206, CSF1R, IQCE, TEX29, UBE2L6, IFNL3, KRT33B, PTPRN, SEPTIN12, ZNF319, F2, RASEF, SPATA31F1, HOXC12, ATOH1, TADA1, TUSC2, LCE3B, EXOG, KRTAP10-1, SATB2, MRPS17, OR11H4,
FBXL6, ATP5MC2, KRTAP10-11, RAB14, FBXL20, EFHC1, SLC35G3, TCP10L, ADGRB2, TAS2R42, ANP32B, COL1A1, NCLN, CNNM3, ETFRF1, ZFP36L2, SLC16A1, OXCT2, OR5H6, ROPN1B, C6orf52, ANXA1, SMIM9, DRD4, RPS6KL1,
PHETA2
